Gene list: SEPT10
Species: Homo sapiens
Database: Enrichr library BioPlex 2017
Set type: proteins that physically interact with the named protein or belong to its complex
Resource: http://bioplex.hms.harvard.edu/

Genes (18):
CDC42EP4 LINC01587 MRPL12 RALBP1 RGS3 SEPTIN1 SEPTIN11 SEPTIN12 SEPTIN14 SEPTIN2 SEPTIN3 SEPTIN4 SEPTIN5 SEPTIN6 SEPTIN7 SEPTIN8 SEPTIN9 TRIM11
